# gestational trophoblastic neoplasm

Organism: Homo sapiens
Source: Harmonizome dataset DISEASES Text-mining Gene-Disease Association Evidence Scores
Set type: disease
Association: gene-disease associations from automated text-mining of biomedical literature
Measurement: association by text-mining

OMIM mapping confirmed by DO. [SN]. (Human Disease Ontology, DOID_3590)

Genes (167):
NLRP7, KHDC3L, CDKN1C, CSH2, CSH1, CTSC, PSG9, NR0B1, NLRP2, PHLDA2, LGALS1, STARD7, ZC2HC1B, TFPI2, RNF130, PLEKHH1, PSG1, INHA, AFP, PAEP, ARFGAP2, PSG6, SNTG1, MCM7, CGB3,
CGB8, PSG2, ERV3-1, LIG3, NLRP5, CAPZA1, ABO, CLIC1, FRRS1L, MMP12, PPM1A, TP53, SRGAP2, GH2, PLAGL1, HSPE1, MAS1, PSG5, ZFP57, SGCE, MGAT4A, KIF7, HAS1, PCTP, KISS1,
KDELR1, EBAG9, MIB1, TLE4, SRGAP3, TRH, ELAVL3, NSG2, HLA-A, CSHL1, PGF, HSD17B6, MEFV, SNRPN, IGFBP1, PRL, SDC3, CAPN1, IGF2, MMP23B, RASA1, PZP, DUOXA1, SYN2, GALP,
RHCE, USP1, F2R, PROK1, CTNNA3, FOXJ1, DNMT3L, TMEM245, PAK4, ANOS1, ERBB2, RNH1, FASLG, GPC1, NMS, SYN3, ZNF436, PEG3, BTG2, CTNNA1, PALLD, PCNA, LNPEP, SERPINA7, RAET1E,
PI3, SHF, CDH1, KRT7, RHD, LGALS7, PAPPA, HSD3B1, DYNC1I2, POLL, ITIH4, KISS1R, CGB7, CGB5, HLA-G, FANCB, CDKN2A, RRM2, RFC2, CSF1R, ALPG, ALPP, ALPL, PEG10, ESD,
SLC67A1, GH1, TIMP2, FOXD3, CASP10, CACNA1F, PGM1, CDH11, IGFBP7, ZNF185, HBA1, TNFRSF25, DCN, HBA2, ROM1, IL2, ANGPT2, MMP2, ENPEP, EED, HIC1, ANGPT1, SH3BP5, KRT18, SH2B3,
NEFL, ADAM12, MGAT5, ID4, NANOG, HSD17B1P1, LAP3, ST14, MMP9, CD34, LEP, HPN, CD68, STAT2, HPGD, F8, ID3
